GSX2 (GS homeobox 2)
Homo sapiens, ChEA3 tissue library, upper GI

Content: genes co-expressed with the factor in samples of this tissue

Co-expressed genes (300):
RP11-640N20.5, HSPE1P14, OR6C3, RBM11P1, CNN2P10, SLC20A1P3, RFESDP1, RPL37P10, RP11-122C5.2, CTD-2027G2.1, RP11-424I3.1, RP4-785J1.1, RP11-434J24.2, HAUS1P2, RP11-753E22.2, CTC-338M12.13, AC002486.2, OR4B2P, IGHV1OR15-6, NDUFA5P9, OR5M2P, AC006539.6, AL355480.2, RP11-286B5.1, RPL35AP18,
ZNF886P, RP11-622A1.1, RP1-73A14.1, RP11-719N22.1, TPM3P3, RP11-489M13.2, AC004006.2, RP11-857B24.3, RP11-292K15.2, CTD-2336O2.2, ARF1P3, CYCSP49, HIGD1AP4, RP11-393M18.5, YY1P2, ZNF736P10Y, SS18L2P1, CEACAMP8, PTP4A1P7, UBE2WP1, PHKBP1, RP11-848D3.4, KRTAP6-1, KIR2DL2, MED28P4,
RP11-113D6.3, MTCO3P41, FAM24A, RP11-417D4.1, RP11-93K22.7, RP5-901A4.5, OR9Q2, RAP1BP2, MED15P3, AC009238.8, CNN2P7, ARL2BPP8, IGHV3-30-2, OR11K2P, RP11-275A14.1, CH507-154B10.3, OR2M7, RP13-278H16.2, MTND1P35, OR4K13, RP11-769N21.2, KLF8P1, LELP1, RP11-20E23.1, ZNF736P7Y,
ABCF2P2, RP11-420H19.1, PGAM5P1, RP11-468N14.10, RP4-771M4.2, EIF4EBP2P3, KB-1125A3.10, RP11-313I2.7, RP11-104D21.1, IGLVI-63, POM121L12, TRBVA, XXYAC-YR12DB5.1, RP11-399L7.3, TRBV6-4, OR4A12P, AC063976.2, RP11-1134I14.6, RP11-351N4.4, MTCYBP27, RP11-443B9.1, UBFD1P1, OR1E3, MTATP6P23, RP11-1281K21.9,
CLPTM1LP1, KB-1582A10.2, MRPS17P5, OR7E103P, AC004866.1, RP11-566F5.2, DEFB123, ABHD17AP9, AP006294.2, OR7E159P, OR4C46, RP11-356O22.4, RP11-539D10.1, RP11-183E24.1, MTND4LP20, RP11-822E23.4, RP11-286H14.2, RP11-748H22.2, MRPS36P5, OR4N5, RP11-347H15.1, KB-1410C5.1, SDR42E1P2, RP11-19P22.10, CCNJP1,
AC006160.8, SUPT4H1P2, AC023128.2, AC009310.1, AC152010.1, RP11-129I12.3, AC087499.4, TRAPPC2P2, SDR42E1P4, RP11-292I17.1, AB019438.66, ABC8-43014700C16.1, ABC9-43961700F1.1, ABHD17AP7, ABHD17AP8, AC002486.3, AC004386.3, AC005042.1, AC005609.2, AC006328.1, AC006335.10, AC006335.6, AC006366.3, AC006499.9, AC006989.2,
AC007064.29, AC007274.5, AC007322.3, AC007322.5, AC007742.3, AC007967.2, AC008622.1, AC008641.1, AC008984.5, AC009121.1, LINC03052, AC009892.2, AC010086.5, AC010141.1, AC010141.4, AC010141.8, AC010518.2, AC010518.3, AC011380.1, AC012005.2, AC012363.1, AC013269.5, AC016734.1, AC018902.1, AC022210.1,
AC023274.4, AC024361.1, AC026449.1, AC027124.3, AC055866.1, AC062016.1, AC069499.1, AC073130.2, AC073987.2, AC074033.1, AC078974.2, AC080002.1, AC083939.1, AC091069.1, AC091304.1, AC092628.3, AC097499.2, AC098784.1, AC103563.6, AC104581.1, AC105009.1, AC107399.1, AC126407.1, AC133104.2, AC137527.2,
AC137675.1, AC151960.1, AC226150.3, AE000659.41, AF196972.10, AF228730.5, AKIRIN2P1, AL049872.1, AL135842.1, AL138751.1, AL158839.1, AL162151.3, AL162426.1, AL356135.1, AL645922.1, AP000244.11, AP000350.8, AP000358.5, AP000435.3, AP000457.2, AP000859.4, AP001506.1, AP001888.1, AP006288.1, APOBEC3AP1,
ARL2BPP10, B3GNT2P1, B3GNTL1P2, BNIP3P2, BNIP3P6, BOD1P2, BPY2DP, XTBD1P1, XTBD1P2, XTBD1P3, CDY15P, CDY17P, CDY19P, CDY1B, CDY20P, CDY2B, CDY8P, CH17-184J24.2, CH17-184J24.3, CH17-184J24.4, CH17-212P11.6, CH17-219N22.1, CH17-220P3.1, CH17-220P3.2, CH17-220P3.3,
CH17-223I5.10, CH17-223I5.7, CHEK2P4, CHEK2P5, CNN2P11, COX17P1, CR753845.1, CR759815.1, CR847794.1, CRIP1P1, CRYGGP, CSTP2, CT47A1, CT47A10, CT47A2, CT47A3, CT47A4, CT47A5, CT47A8, CT47A9, CTC-233O10.1, CTC-360J11.6, CTC-457E21.7, CTD-2008P7.7, CTD-2011G17.1,
CTD-2031P19.4, CTD-2132H18.3, CTD-2132H18.5, CTD-2151A2.2, CTD-2194M22.1, CTD-2197M16.1, CTD-2200P10.3, CTD-2331H12.9, CTD-2335L22.6, CTD-2351A8.1, CTD-2358C21.2, CTD-2579N5.4, CTD-3073N11.7, CTD-3187F8.7, CTD-3216D2.4, CXorf51A, CYCSP27, CYCSP30, CYCSP42, CYCSP44, CYP2A7P1, CYP2C56P, CYP2C59P, CYP3A137P, CYP4F36P
